Organism: Homo sapiens
Source: ChIP-Atlas target genes
Method: ChIP-seq peaks within 1 kb of the transcription start site, averaged over public experiments; at most 1,000 genes are listed

Genes ranked by mean peak score (43):
- CYSLTR2 (cysteinyl leukotriene receptor 2)
- SPATC1L (spermatogenesis and centriole associated 1 like)
- HNRNPA2B1 (heterogeneous nuclear ribonucleoprotein A2/B1)
- CBX3 (chromobox 3)
- LZTR1 (leucine zipper like post translational regulator 1)
- CYP4F11 (cytochrome P450 family 4 subfamily F member 11)
- MRPL40 (mitochondrial ribosomal protein L40)
- HIRA (histone cell cycle regulator)
- NUP214 (nucleoporin 214)
- YJU2 (YJU2 splicing factor homolog)
- UBE2L3 (ubiquitin conjugating enzyme E2 L3)
- RIMBP3C (RIMS binding protein 3C)
- RIMBP3B (RIMS binding protein 3B)
- IMP3 (IMP U3 small nucleolar ribonucleoprotein 3)
- ECE1 (endothelin converting enzyme 1)
- ZNF300 (zinc finger protein 300)
- SLC35E2A (solute carrier family 35 member E2A (pseudogene))
- DDX17 (DEAD-box helicase 17)
- FUCA2 (alpha-L-fucosidase 2)
- THAP7 (THAP domain containing 7)
- MTRNR2L8 (MT-RNR2 like 8 (pseudogene))
- USP17L5 (ubiquitin specific peptidase 17 like family member 5)
- USP17L30 (ubiquitin specific peptidase 17 like family member 30)
- USP17L29 (ubiquitin specific peptidase 17 like family member 29)
- USP17L28 (ubiquitin specific peptidase 17 like family member 28)
- USP17L27 (ubiquitin specific peptidase 17 like family member 27)
- USP17L26 (ubiquitin specific peptidase 17 like family member 26)
- USP17L25 (ubiquitin specific peptidase 17 like family member 25)
- USP17L24 (ubiquitin specific peptidase 17 like family member 24)
- TRUB2 (TruB pseudouridine synthase family member 2)
- COQ4 (coenzyme Q4)
- SLC39A10 (solute carrier family 39 member 10)
- MAP3K12 (mitogen-activated protein kinase kinase kinase 12)
- GPR137 (G protein-coupled receptor 137)
- NUF2 (NUF2 component of NDC80 kinetochore complex)
- DHDDS (dehydrodolichyl diphosphate synthase subunit)
- ARFGEF2 (ARF guanine nucleotide exchange factor 2)
- RPS8 (ribosomal protein S8)
- GAGE2C (G antigen 2C)
- GAGE2B (G antigen 2B)
- GAGE2A (G antigen 2A)
- NSD3 (nuclear receptor binding SET domain protein 3)
- BRD7 (bromodomain containing 7)

Factor: MCM5 (minichromosome maintenance complex component 5)
